GO term: type 1 cannabinoid receptor binding
Species: Mus musculus
Database: Gene Ontology annotations
Description: Binding to a type 1 cannabinoid receptor.
Identifier: GO:0031718
Parent terms: is a cannabinoid receptor binding
Aspect: molecular function
Evidence codes: IBA biological aspect of ancestor; IEA electronic annotation; ISO sequence orthology

Genes annotated directly (1):
- Cnrip1 (cannabinoid receptor interacting protein 1): enables, IBA; ISO; IEA
